Organism: Saccharomyces cerevisiae
Source: TFLink, small-scale evidence

Targets (23):
- ANT1 (Ant1p): array technology/partial DNA sequence identification by hybridization,chromatin immunoprecipitation assay,electrophoretic mobility shift assay,tag visualisation by enzyme assay,western blot [Yeastract]; PMID 24170807, 17551510, 12071844, 30073202
- CIT1 (citrate (Si)-synthase CIT1): northern blot [Yeastract]; PMID 9774671, 24170807
- CRC1 (carnitine:acyl carnitine antiporter): array technology/partial DNA sequence identification by hybridization,chromatin immunoprecipitation assay,northern blot [Yeastract]; PMID 9774671, 30073202, 17551510, 24170807, 18285336
- CTA1 (catalase A): array technology/partial DNA sequence identification by hybridization,chromatin immunoprecipitation array,chromatin immunoprecipitation assay,northern blot,reverse transcription pcr,tag visualisation by enzyme assay,western blot [Yeastract]; PMID 8972187, 15343339, 12071844, 30073202, 17551510, 24170807 and 3 more
- DCI1 (putative dodecenoyl-CoA isomerase DCI1): array technology/partial DNA sequence identification by hybridization,northern blot [Yeastract]; PMID 17551510, 24170807, 9774671
- ECI1 (dodecenoyl-CoA isomerase): array technology/partial DNA sequence identification by hybridization,chromatin immunoprecipitation assay,northern blot [Yeastract]; PMID 9774671, 18285336, 24170807, 17551510
- EEB1 (medium-chain fatty acid ethyl ester synthase/esterase): array technology/partial DNA sequence identification by hybridization,chromatin immunoprecipitation assay,northern blot [Yeastract]; PMID 24170807, 9774671, 30073202, 17551510
- FAA2 (medium-chain fatty acid-CoA ligase FAA2): array technology/partial DNA sequence identification by hybridization,chromatin immunoprecipitation array,chromatin immunoprecipitation assay,reverse transcription pcr [Yeastract]; PMID 15343339, 30073202, 17551510, 24170807, 20139423
- FOX2 (bifunctional hydroxyacyl-CoA dehydrogenase/enoyl-CoA hydratase FOX2): array technology/partial DNA sequence identification by hybridization,chromatin immunoprecipitation assay,northern blot,reverse transcription pcr [Yeastract]; PMID 9774671, 30073202, 17551510, 24170807, 20139423
- IFA38 (ketoreductase): northern blot [Yeastract]; PMID 9774671, 24170807
- INO1 (inositol-3-phosphate synthase INO1): chromatin immunoprecipitation assay,electrophoretic mobility shift assay [Yeastract]; PMID 10403405, 24170807, 30073202
- IZH2 (PAQR-type receptor): array technology/partial DNA sequence identification by hybridization,chromatin immunoprecipitation assay,northern blot [Yeastract]; PMID 9774671, 20385592, 17551510, 24170807, 18285336
- PDR1 (drug-responsive transcription factor PDR1): array technology/partial DNA sequence identification by hybridization,chromatin immunoprecipitation assay,electrophoretic mobility shift assay,tag visualisation by enzyme assay,western blot [Yeastract]; PMID 24170807, 17551510, 12071844, 30073202
- PEX11 (Pex11p): array technology/partial DNA sequence identification by hybridization,chromatin immunoprecipitation assay,northern blot [Yeastract]; PMID 9774671, 30073202, 17551510, 24170807, 18285336
- PEX25 (Pex25p): electrophoretic mobility shift assay [Yeastract]; PMID 24170807, 12709061
- POT1 (acetyl-CoA C-acyltransferase): array technology/partial DNA sequence identification by hybridization,chromatin immunoprecipitation assay,electrophoretic mobility shift assay,northern blot,western blot [Yeastract]; PMID 8972187, 9774671, 12071844, 30073202, 23088601, 17551510 and 3 more
- POX1 (acyl-CoA oxidase): array technology/partial DNA sequence identification by hybridization,chromatin immunoprecipitation assay,electrophoretic mobility shift assay,northern blot,reverse transcription pcr [Yeastract]; PMID 8972187, 9774671, 30073202, 17551510, 24170807, 18285336 and 1 more
- PTK1 (putative serine/threonine protein kinase PTK1): array technology/partial DNA sequence identification by hybridization,chromatin immunoprecipitation assay,electrophoretic mobility shift assay,northern blot,western blot [Yeastract]; PMID 8972187, 9774671, 12071844, 30073202, 23088601, 17551510 and 3 more
- SMK1 (mitogen-activated protein kinase SMK1): array technology/partial DNA sequence identification by hybridization,reverse transcription pcr [Yeastract]; PMID 19583587, 20385592, 24170807
- SPS18 (Sps18p): reverse transcription pcr,tag visualisation by enzyme assay [Yeastract]; PMID 19583587, 24170807
- SPS19 (2,4-dienoyl-CoA reductase (NADPH)): array technology/partial DNA sequence identification by hybridization,northern blot,reverse transcription pcr,tag visualisation by enzyme assay [Yeastract]; PMID 19583587, 10589836, 9774671, 17551510, 24170807, 20139423 and 1 more
- TES1 (palmitoyl-CoA hydrolase): array technology/partial DNA sequence identification by hybridization,northern blot [Yeastract]; PMID 17551510, 24170807, 9774671
- YJL218W (acetyltransferase): northern blot [Yeastract]; PMID 9774671, 24170807

Transcription factor: UBA2 (E1 ubiquitin-activating protein UBA2)
